RAPGEFL1 (Homo sapiens): relations recorded in MSigDB transcription factor motif sets

RAPGEFL1 has its expression controlled by EBF2; EGR1; EGR2; EGR3; FOXF2; GATA4; GTF3A; HNF4A; LHX3; MAZ; MECOM; MTF1; NR3C1; PAX4; PAX5; SP1; TCF12; TCF3; TEAD1; TFAP2A; VSX1; ZBTB14; ZEB1.